Disease: hypotrichosis 6
Species: Homo sapiens
Database: GenCC gene-disease validity submissions
Identifier: MONDO:0011932

Genes (1):
- DSG4 (desmoglein 4): strong (autosomal recessive, Labcorp Genetics (formerly Invitae)) PMID:16439973 PMID:16575393; definitive (autosomal recessive, G2P) PMID:16575393 PMID:17392831; strong (autosomal recessive, PanelApp Australia) PMID:12705872 PMID:16439973
